Organism: Homo sapiens
Source: Human Phenotype Ontology gene annotations

Genes with this phenotype in their diseases (21):
- AK9 (adenylate kinase 9): spermatogenic failure 89 (OMIM:620705, 4/5)
- BRWD1 (bromodomain and WD repeat domain containing 1): ciliary dyskinesia, primary, 51 (OMIM:620438, 3/3)
- CCDC34 (coiled-coil domain containing 34): spermatogenic failure 76 (OMIM:620084, 1/2)
- CCIN (calicin): spermatogenic failure 91 (OMIM:620838, 3/3)
- CFAP206 (cilia and flagella associated protein 206): spermatogenic failure 102 (OMIM:621387, 1/1)
- CFAP251 (cilia and flagella associated protein 251): spermatogenic failure 33 (OMIM:618152, 6/6)
- CFAP47 (cilia and flagella associated protein 47): spermatogenic failure, X-linked, 3 (OMIM:301059, 4/4)
- CFAP54 (cilia and flagella associated protein 54): spermatogenic failure 98 (OMIM:621124, 2/2)
- CFAP57 (cilia and flagella associated protein 57): spermatogenic failure 95 (OMIM:620917, 2/2)
- CFAP61 (cilia and flagella associated protein 61): spermatogenic failure 84 (OMIM:620409, 9/9)
- CFAP91 (cilia and flagella associated protein 91): spermatogenic failure 51 (OMIM:619177, 6/6)
- DNAH1 (dynein axonemal heavy chain 1): spermatogenic failure 18 (OMIM:617576, 7/7)
- DNAH10 (dynein axonemal heavy chain 10): spermatogenic failure 56 (OMIM:619515, 5/5)
- DNAH12 (dynein axonemal heavy chain 12): spermatogenic failure 100 (OMIM:621209, 8/8)
- DNAH8 (dynein axonemal heavy chain 8): spermatogenic failure 46 (OMIM:619095, 4/4)
- DNHD1 (dynein heavy chain domain 1): spermatogenic failure 65 (OMIM:619712, 6/6)
- FSIP2 (fibrous sheath interacting protein 2): spermatogenic failure 34 (OMIM:618153, 4/4)
- IFT74 (intraflagellar transport 74): spermatogenic failure 58 (OMIM:619585, 2/2)
- SSX1 (SSX family member 1): spermatogenic failure, X-linked, 5 (OMIM:301099, 5/5)
- STK33 (serine/threonine kinase 33): spermatogenic failure 93 (OMIM:620849, 3/3)
- WDR19 (WD repeat domain 19): spermatogenic failure 72 (OMIM:619867, 1/1)

Phenotype: Irregularly shaped sperm tail
Irregular or changing caliber (diameter) along the tail of the sperm.
Identifier: HP:0033393
Synonyms: Sperm flagella with irregular caliber; Sperm flagella with irregular calibre
Parent terms: is a Abnormal sperm tail morphology
